release of sequestered calcium ion into cytosol
Homo sapiens, Harmonizome dataset GO Biological Process Annotations

The process in which calcium ions sequestered in the endoplasmic reticulum, Golgi apparatus or mitochondria are released into the cytosolic compartment. (Gene Ontology, GO_0051209)

Link: http://amigo.geneontology.org/amigo/term/GO:0051209
Set type: biological process
Association: gene-biological process associations from curated gene annotations
Measurement: association by literature curation

Genes (32):
- CCL19 (C-C motif chemokine ligand 19)
- CCL21 (C-C motif chemokine ligand 21)
- CCL3 (C-C motif chemokine ligand 3)
- CCR5 (C-C motif chemokine receptor 5)
- CCR7 (C-C motif chemokine receptor 7)
- CHERP (calcium homeostasis endoplasmic reticulum protein)
- DDIT3 (DNA damage inducible transcript 3)
- DRD2 (dopamine receptor D2)
- ERO1A (endoplasmic reticulum oxidoreductase 1 alpha)
- F2R (coagulation factor II thrombin receptor)
- FGF2 (fibroblast growth factor 2)
- FKBP1A (FKBP prolyl isomerase 1A)
- FKBP1B (FKBP prolyl isomerase 1B)
- HTR2A (5-hydroxytryptamine receptor 2A)
- HTR2B (5-hydroxytryptamine receptor 2B)
- HTR2C (5-hydroxytryptamine receptor 2C)
- IBTK (inhibitor of Bruton tyrosine kinase)
- ITPR1 (inositol 1,4,5-trisphosphate receptor type 1)
- LCK (LCK proto-oncogene, Src family tyrosine kinase)
- MCOLN1 (mucolipin TRP cation channel 1)
- NOL3 (nucleolar protein 3)
- P2RX7 (purinergic receptor P2X 7)
- PKD2 (polycystin 2, transient receptor potential cation channel)
- PLCG2 (phospholipase C gamma 2)
- PRKCE (protein kinase C epsilon)
- PTPRC (protein tyrosine phosphatase receptor type C)
- RYR1 (ryanodine receptor 1)
- RYR2 (ryanodine receptor 2)
- TPCN2 (two pore segment channel 2)
- TRDN (triadin)
- XCL1 (X-C motif chemokine ligand 1)
- XCR1 (X-C motif chemokine receptor 1)
